sulfurtransferase activity
Pseudomonas aeruginosa PAO1, Gene Ontology annotations

Catalysis of the transfer of sulfur atoms from one compound (donor) to another (acceptor).

Identifier: GO:0016783
Synonyms: sulphurtransferase activity
Parent terms: is a transferase activity, transferring sulphur-containing groups
Child terms with annotated genes: biotin synthase activity (1); thiosulfate-cyanide sulfurtransferase activity (6); 3-mercaptopyruvate sulfurtransferase activity (1); lipoate synthase activity (1); molybdopterin synthase activity (1); cysteine desulfurase activity (6); tRNA-uridine 2-sulfurtransferase activity (1); thiosulfate-thioredoxin sulfurtransferase activity (1); tRNA-uracil-4 sulfurtransferase activity (1); thiazole synthase activity (1)
Aspect: molecular function
Evidence codes: IBA biological aspect of ancestor; IEA electronic annotation

Genes annotated directly (5):
- PA1192 (tRNA 2-thiocytidine biosynthesis protein TtcA): enables, IBA; IEA
- PA1292 (3-mercaptopyruvate sulfurtransferase): enables, IEA; IBA
- rhdA (thiosulfate:cyanide sulfurtransferase): enables, IBA
- thiI (thiamine biosynthesis protein ThiI): enables, IEA; IBA
- trmU (tRNA-specific 2-thiouridylase MnmA): enables, IEA; IBA

Genes annotated directly: enables, IEA (4):
- PA2605 (sulfurtransferase TusD)
- PA5180 (hypothetical protein)
- thiG (thiazole synthase)
- lipA (lactonizing lipase)

Further genes annotated to more specific terms (13):
- PA2062 (pyridoxal-phosphate dependent protein)
- PA2103 (molybdopterin biosynthesis protein MoeB)
- PA0813 (hypothetical protein)
- pvdN (pyoverdine biosynthesis protein PvdN)
- moaE (molybdopterin converting factor large subunit)
- bioB (biotin synthase)
- iscS (cysteine desulfurase)
- PA3667 (cysteine desulfurase)
- PA1209 (hypothetical protein)
- PA2958 (hypothetical protein)
- PA2603 (thiosulfate sulfurtransferase)
- moeB (molybdopterin biosynthesis protein MoeB)
- PA0589 (thiosulfate sulfurtransferase)
